Organism: Homo sapiens
Source: Human Phenotype Ontology gene annotations

Genes with this phenotype in their diseases (8):
- SRSF2 (serine and arginine rich splicing factor 2): Aggressive systemic mastocytosis (ORPHA:98850, frequent)
- POLG (DNA polymerase gamma, catalytic subunit): mitochondrial DNA depletion syndrome 1 (OMIM:603041, 25/28)
- MNX1 (motor neuron and pancreas homeobox 1): Currarino syndrome (ORPHA:1552, frequent)
- RUNX1 (RUNX family transcription factor 1): Aggressive systemic mastocytosis (ORPHA:98850, frequent)
- TET2 (tet methylcytosine dioxygenase 2): Aggressive systemic mastocytosis (ORPHA:98850, frequent)
- ASXL1 (ASXL transcriptional regulator 1): Aggressive systemic mastocytosis (ORPHA:98850, frequent)
- TYMP (thymidine phosphorylase): mitochondrial DNA depletion syndrome 1 (OMIM:603041, 25/28)
- CBL (Cbl proto-oncogene): Aggressive systemic mastocytosis (ORPHA:98850, frequent)

Phenotype: Abdominal cramps
A type of abdominal pain characterized by a feeling of contractions and typically fluctuating in intensity.
Identifier: HP:0032155
Parent terms: is a Abdominal pain
